Pathway: g-Secretase Mediated ErbB4 Signalling Pathway
Species: Homo sapiens
Database: PathWhiz, Enrichment Map gene sets
Identifier: PW090995

Genes (7):
ADAM17 EGFR ERBB3 ERBB4 NRG2 PRKCA PSEN1
